Organism: Macaca mulatta
Source: Gene Ontology annotations
Aspect: biological process
Evidence codes: IBA biological aspect of ancestor; IEA electronic annotation; ISS sequence or structural similarity

Genes annotated directly (7):
- GMNN (geminin DNA replication inhibitor): involved in, IBA; IEA
- HPGD (15-hydroxyprostaglandin dehydrogenase): involved in, IEA; ISS
- LILRB1 (leukocyte immunoglobulin like receptor B1): involved in, ISS
- NUPR2 (nuclear protein 2, transcriptional regulator): involved in, IBA
- RNF167 (ring finger protein 167): involved in, IEA; IBA
- TGFB1 (transforming growth factor beta 1): involved in, IEA; ISS
- ZNRF4 (zinc and ring finger 4): involved in, IBA

Genes annotated directly: involved in, IEA (23):
- BMP2 (bone morphogenetic protein 2)
- BMP4 (bone morphogenetic protein 4)
- BMP7 (bone morphogenetic protein 7)
- CDK6 (cyclin dependent kinase 6)
- CDKN1A (cyclin dependent kinase inhibitor 1A)
- CDT1 (chromatin licensing and DNA replication factor 1)
- DSP (desmoplakin)
- GATA3 (GATA binding protein 3)
- MEN1 (menin 1)
- NR4A1 (nuclear receptor subfamily 4 group A member 1)
- NUDT6 (nudix hydrolase 6)
- PPP1R13B (protein phosphatase 1 regulatory subunit 13B)
- PTPRK (protein tyrosine phosphatase receptor type K)
- RPS6KA2 (ribosomal protein S6 kinase A2)
- RRP8 (ribosomal RNA processing 8)
- RUNX3 (RUNX family transcription factor 3)
- SIRT1 (sirtuin 1)
- SUV39H1 (SUV39H1 histone lysine methyltransferase)
- TAF6 (TATA-box binding protein associated factor 6)
- TENT5B (terminal nucleotidyltransferase 5B)
- THAP5 (THAP domain containing 5)
- TP53I13 (tumor protein p53 inducible protein 13)
- TSC22D2 (TSC22 domain family member 2)

Further genes annotated to more specific terms (206):
A0A1D5QGH4, A0A1D5QZV0, ABRAXAS1, ACVR1, ANGEL2, APBB2, APC, ATF2, ATF5, ATM, ATR, ATRIP, ATRX, AVEN, BABAM1, BABAM2, BAZ1B, BLM, BRCA1, BRCC3, BRD7, BRINP1, BRINP2, BRINP3, BRSK1,
BUB1, BUB1B, BUB3, CCND1, CCNF, CDC14B, CDC5L, CDC73, CDK1, CDK2AP2, CDK5RAP2, CDK5RAP3, CDKN1B, CDKN1C, CDKN2D, CENATAC, CHEK2, CHFR, CHMP2A, CHMP4C, CLOCK, CLSPN, CRLF3, CTNNB1, DAB2IP,
DACT1, DCUN1D3, DLG1, DONSON, DOT1L, DTL, DTX3L, E2F1, E2F7, E2F8, EIF2AK4, EME1, EME2, ERCC6, ETAA1, FBXO31, FBXO5, FHL1, FOXC1, FOXN3, FOXO4, FZD3, FZR1, GAS1, GPER1,
GPNMB, GPR132, GTPBP4, H2AX, HASPIN, HECA, HEXIM2, HINFP, HORMAD1, HORMAD2, HUS1, IER3, IK, INHBA, INIP, INTS3, INTS7, KANK2, KAT2A, KAT2B, KLF4, KNTC1, LOC709988, LOC713490, LOC716070,
LYN, MACROH2A1, MAD1L1, MAD2L1, MAD2L1BP, MAP3K20, MBTPS1, MDC1, MEIOC, MIIP, MOS, MRE11, MRNIP, MUS81, NAA10, NABP1, NABP2, NAE1, NANOS2, NBN, NEK2, NHERF1, NME6, NOP53, NPM1,
PARP9, PDIK1L, PKMYT1, PLK1, PLK3, POC5, PPP1R10, PRAP1, PRKDC, PRPF19, PTPN3, RAD1, RAD17, RAD21, RAD9A, RAD9B, RB1, RBL1, RBL2, RBM46, RFWD3, RGCC, RGS22, RHNO1, RINT1,
RPA2, RPP21, RPS27L, SAXO6, SDE2, SETMAR, SKA1, SKA3, SLC25A16, SMARCA5, SOX7, SPDL1, STK35, STK38, STT3A, SUSD2, TAOK1, TAOK2, TAOK3, TEX14, TFDP3, TICRR, TIMELESS, TIPIN, TMEM67,
TNF, TNKS, TOM1L1, TOM1L2, TOPBP1, TP53, TP53BP1, TPR, TRIM35, TRIM37, TRIP13, TRIR, TSNAX, TTK, UFL1, UIMC1, USP28, USP44, WAC, WAPL, WEE1, YTHDC2, ZFP36L1, ZFP36L2, ZFYVE19,
ZNF207, ZNF655, ZNF830, ZW10, ZWILCH, ZWINT

GO term: negative regulation of cell cycle
Any process that stops, prevents or reduces the rate or extent of progression through the cell cycle.
Identifier: GO:0045786
Synonyms: down regulation of progression through cell cycle; down-regulation of progression through cell cycle; downregulation of progression through cell cycle; negative regulation of cell cycle progression; negative regulation of progression through cell cycle
Parent terms: is a negative regulation of cellular process; is a regulation of cell cycle
Regulates: negatively regulates cell cycle
Child terms with annotated genes: negative regulation of cell cycle process (194); negative regulation of mitotic cell cycle (147); negative regulation of meiotic cell cycle (13)
